GO term: integrin alphav-beta8 complex
Species: Mus musculus
Database: Gene Ontology annotations
Description: An integrin complex that comprises one alphav subunit and one beta8 subunit.
Identifier: GO:0034686
Synonyms: alphav-beta8 integrin complex
Parent terms: is a integrin complex
Aspect: cellular component
Evidence codes: IBA biological aspect of ancestor; IDA direct assay; IEA electronic annotation; ISO sequence orthology; ISS sequence or structural similarity

Genes annotated directly (2):
- Itgav (integrin alpha V): part of, ISS; IBA; IEA; ISO
- Itgb8 (integrin beta 8): part of, IDA PMID:22278742; IEA; ISO
